dUTP diphosphatase activity
Nakaseomyces glabratus CBS 138, Gene Ontology annotations

Catalysis of the reaction: dUTP + H2O = dUMP + H+ + diphosphate.

Identifier: GO:0004170
Synonyms: dUTP pyrophosphatase activity
Parent terms: is a nucleoside triphosphate diphosphatase activity
Aspect: molecular function
Evidence codes: IEA electronic annotation

Genes annotated directly (1):
- CAGL0L09581g: enables, IEA
